GO term: retinol binding
Species: Macaca mulatta
Database: Gene Ontology annotations
Description: Binding to retinol, vitamin A1, 2,6,6-trimethyl-1-(9'-hydroxy-3',7'-dimethylnona-1',3',5',7'-tetraenyl)cyclohex-1-ene, one of the three components that makes up vitamin A. Retinol is an intermediate in the vision cycle and it also plays a role in growth and differentiation.
Identifier: GO:0019841
Synonyms: vitamin A1 alcohol binding; vitamin A1 binding
Parent terms: is a retinoid binding; is a vitamin binding; is a alcohol binding
Child terms with annotated genes: all-trans-retinol binding (2)
Aspect: molecular function
Evidence codes: IBA biological aspect of ancestor; IEA electronic annotation

Genes annotated directly (3):
- RBP3 (retinol binding protein 3): enables, IBA
- ADH4 (alcohol dehydrogenase 4 (class II), pi polypeptide): enables, IEA
- RBP4 (retinol binding protein 4): enables, IBA; IEA

Further genes annotated to more specific terms (2):
CYP27C1, CYP2W1
